# ZNF627 (zinc finger protein 627)

Organism: Homo sapiens
Source: ChEA3 tissue library, prostate
Content: genes co-expressed with the factor in samples of this tissue

Co-expressed genes (300):
BBS10 KBTBD3 PSMD10 ETFA RNF14 LAMP2 KLHL9 RRM2B C1GALT1C1 PHYH HTR2C ZNF420 VAMP7 RANBP6 CPNE3 ACAT1 COQ5 UBFD1 FANCF MTFR1 LYPD8 ZNF582 VBP1 RPL17 CMTR2
SAYSD1 SVIP HDHD2 NDUFV2 VN1R108P DHX40 ZNF658B GET1 SKIC8 ZNF304 ZNF92 EID1 NECAP1 ZNF287 ZNF260 PRDX3 PRKAG1 ST13 SMARCE1 LNX2 ZNF625-ZNF20 ARL6IP1 ABHD10 ATXN7L3B CAPZA2
ST7 MACIR FBXO28 KBTBD7 TCAIM PEX19 ETFRF1 GTF2H2B PIGN MIER3 ALDH9A1 APH1B GTF2E1 DYNLRB2 ZBTB6 RPL39 ZBTB33 ATP6V1A THNSL1 IGHV3-38 DCTN4 TRIM23 RP11-554D14.2 SCOC TP53TG3
SLC39A9 COPB1 IFT70A GPAM FOLH1 NDUFV2P1 RPL27 AAGAB SGPP1 MINDY3 PPA2 NUDT12 AKTIP FAM199X FAM162A RP11-463D19.2 RHOT1 NARS2 ATG4A SLC35A5 MFAP3 WDR5B MAGEA12 C11orf71 TIPRL
SMU1 RCBTB1 FBXO3 ZNF24 SESN3 NDUFAB1 RP11-341B24.3 MAGEA6 PLGRKT RP11-566K19.11 TRUB1 RSL24D1 FRG1GP STEAP1 RMND5A ZNF14 ERI2 MICU2 CSAG1 ELMOD2 PDHX ZBED8 CYB5A MAGEA3 PHF6
POT1 RP11-27I1.4 HSPA14 PEX2 ZNF823 FAM218A AP1M2 MOAP1 ACTR6 CCNG1 TWF1 NACA UPRT EAF1 PTGFR TMEM183A COMMD10 SMIM30 GRSF1 GUSBP9 FECH DLG3 MRPL49 CLCN3 TSNAX
PRDX2 ZNF443 CDRT15P10 ZNF138 MRPS35 RCN2 BP-2171C21.4 VENTXP5 MMUT SNRPN KLHL28 HSDL1 RWDD2A TMED10 CCDC126 RPL6 MKRN3 ARMCX5 TP53TG3B TMEM9B MICU1 FOCAD NDUFB1 RTL6 PRKAA1
RPL26 TMEM126B PMS2 ERLIN2 H4C10P RPS18 RRN3 TSPYL1 H3C6 GID8 CRYL1 C5orf15 SHOC2 FBXL17 GULP1 AGA ZNF682 WDR89 IFT52 SNX4 RPS15A ZNF845 GPRASP2 GTPBP10 ZNF32
TMEM167A C21orf91 THUMPD3 SUCLG2 CUL4B FIG4 CHEK2P2 SRP9 CAT ZMPSTE24 GFM2 TP53RK RP11-266L9.4 PDK3 GHITM PEX12 ZNF772 CGRRF1 LRRC75A TTLL1 PRELID3B MTCH2 TMEM135 PPP2R5C RAB11A
DCUN1D1 NCAM2 MCTS1 TIMMDC1 RABL3 TRIQK LANCL1 PCCB FRG1DP RGS9BP APMAP MB MRPS33 CEP70 MYO5BP2 ANKRD46 LYPLAL1 ARFIP1 ZNF322 NDUFA1 GABARAPL2 AC006116.27 UQCRC2 FRG1JP ATP5F1A
FAN1 GLYATL2 PRMT9 NDUFB4 SRR RPS10P5 KDM6A GDI2 MCCC1 RAD17 HNRNPH2 RTN3 MOSPD1 SP3 AASDHPPT WDR88 PGM2 MRPL35 PPP4R2 MRPL50 RP11-835E18.4 KRT10-AS1 ZNF658 ZNF680 NSF
CDH12 OXSM ADD3 CUL5 SERF1B RPL23 AMZ2 GTF2A1 KLHL1 PLEKHB1 ZNF28 BARD1 CERS6 SUCLA2 SEC23B PTPRR COPS3 TMEM38B MAFB COX7B UBTD2 ARL6 MORF4L2 BLTP3B SLC9A6
